Organism: Rattus norvegicus
Source: Reactome, Enrichment Map gene sets
Note: members projected from human orthologs

Genes (5):
- F10 (coagulation factor X)
- F3 (coagulation factor III, tissue factor)
- F7 (coagulation factor VII)
- F9 (coagulation factor IX)
- Tfpi (tissue factor pathway inhibitor)

Pathway: Extrinsic Pathway of Fibrin Clot Formation
Identifier: R-RNO-140834.1
